Organism: Homo sapiens
Source: MSigDB 2026.2.Hs, BioCarta pathways

Members (14):
ITGB3 ACTN3 RAC1 EZR ACTN1 RHOA ACTA1 CAPNS1 ITGB1 SPTAN1 TLN1 CAPN1 CAPNS2 ACTN2

Set: BIOCARTA_UCALPAIN_PATHWAY
uCalpain and friends in Cell spread. The mammalian calpain gene family curently contains 13 distinct large subunit products most of which complex with one of two smaller 30kDa subunits. ( An excellent introduction to the Calpain family can be found on a web site created by Valery Thompson http://ag.arizona.edu/calpains/index.html ) Spreading cells display newly transiently formed integrin adhesion clusters containing Calpain1 (mu-Calpain), cleaved Talin, B3-Integrin and SPTAN1(Spectrin). Recruitment of Rac to these clusters leads to the activation of Rac and the formation of Rac-induced Focal clusters. The Calpain1 in the integrin clusters initially inactivates RhoA allowing for the formation of lamellipodia. The subsequent activation of newly synthesized RhoA transforms these clusters into Focal Adhesion Complexes and the formation of contractile actin-myosin stress fibers. These mature adhesions do not contain calpain.
